Gillespie syndrome
Rattus norvegicus, Alliance of Genome Resources disease annotations

A syndrome characterized by iris hypoplasia, congenital hypotonia, cerebellar hypoplasia, variably cognitive impairment, and ataxia that has material basis in heterozygous, homozygous, or compound heterozygous mutation in the ITPR1 gene on chromosome 3p26.1.

Identifier: DOID:0111578
Synonyms: aniridia, cerebellar ataxia, and mental deficiency; aniridia, cerebellar ataxia, and mental retardation; aniridia-cerebellar ataxia-intellectual disability syndrome; aniridia, cerebellar ataxia, mental deficiency; GLSP; partial aniridia-cerebellar ataxia-mental retardation
Parent terms: is a autosomal genetic disease; is a cerebellar ataxia; is a intellectual disability; is a aniridia; is a syndrome
Evidence codes: IEA electronic annotation

Associated genes (1):
- Itpr1 (inositol 1,4,5-trisphosphate receptor, type 1): implicated via orthology, IEA based on ITPR1 (Hsa)
